Organism: Homo sapiens
Source: Harmonizome dataset DepMap CRISPR Gene Dependency
Set type: cell line
Association: gene-cell line associations by sensitivity of cell line to gene knockdown
Measurement: relative cell proliferation

Genes (705):
CALML5, TEKTIP1, RSPH1, PABIR3, GABRG2, RIPOR1, CDC42EP1, HSPA1L, NAP1L1, GPLD1, LAMA2, PCDH7, FOXC1, SS18, CCDC85A, DOK6, FBXL13, RDX, QRFPR, HPN, TPP2, IFRD1, OTUD6B, LRIT1, HSDL1,
GFRA1, TP53, ZNF662, CMTM4, HCST, TMIGD2, MYL6B, FIGNL1, CCDC40, CPT1B, CLTB, CCSAP, GFRA3, SIRPB2, BLZF1, C5orf63, HPSE2, GLG1, IPO8, TTC28, LIN7A, FOXD4L5, STAG3, TULP1, NFKBID,
HOXA2, SEMA3F, RGS3, SLAIN2, ISOC2, PPP1R13B, TMEM64, TCF19, ERMN, ANKRD35, ZNF668, IRX4, BRDT, GPR18, WDR93, TRPA1, HNMT, IGFL2, GABRA6, SLC44A4, GATA6, ALDH5A1, USP31, ZNF205, PLIN4,
LRFN1, TPRG1L, CBX7, ZNF778, SNTB1, WRAP53, TIE1, KRTAP10-3, SPTAN1, RNASEH2B, CASKIN1, YIF1B, CTNND1, NEK6, TRAPPC6A, NPTX1, AMOTL2, SNCB, SPEM1, PRAM1, CD36, MFSD1, DLK2, KAT14, USP53,
PHF3, KRTAP5-6, SPATA31A1, PARP14, TLE1, SLIT2, MBLAC2, UNC80, KLF8, INIP, HBM, HOXD8, EYA2, DCAKD, ZFYVE28, PKHD1L1, EHD4, FAHD2B, RCAN1, OR2S2, OR56B1, SFT2D2, FSCN3, KCNC4, RAPH1,
KRTAP13-1, RITA1, SLC2A12, MMP17, BOLL, PLLP, FUT4, LAMC2, OR10T2, RGL2, NIPAL1, ZSCAN23, MTMR7, CDC25C, SMARCA1, COMMD1, TENT5B, CHCHD10, FBXW12, BIN1, SMCHD1, LONRF2, HSD11B2, HOXA5, COL5A1,
TMEM59L, MRTFA, CYP1B1, WNT5A, CA10, PIR, MIGA1, SPANXB1, DYNLT3, VPS26B, XAF1, SCRIB, AHRR, GAB4, EML6, MEAK7, KLF9, ARHGEF38, KCTD9, PIF1, MRGPRX2, ACHE, PSRC1, RIDA, CALCRL,
RHOG, TPO, ORAI2, SMG9, OLFML1, LGALS7B, LGALSL, WHAMM, SOX21, ZNF200, GPR31, GPATCH3, TMEM80, CASQ1, PLIN5, NKX2-5, PPP1R37, GPR132, DRAM2, GANC, SMARCC2, SRD5A3, MANBAL, LMNB1, C1orf159,
TANGO2, DCAF8, JAG1, PARP16, SOX15, ZNF280C, SPTBN5, ZNF442, RNF41, DIRAS2, TOM1, C19orf47, TUSC2, GMNC, HDLBP, ERAP2, SLC13A4, EVX2, MSR1, UNC13D, EID3, MUCL1, SPNS3, DEPDC1, TAS2R60,
OR6C2, RAVER1, KRT81, SERPINE1, FIRRM, ZAR1, TKTL1, TMED9, FAM20A, KCND2, CHRDL2, PHAF1, MAP1A, HLA-DOB, NXPH3, PAQR9, TMEM62, PDGFRA, HNRNPH2, MUC16, TKFC, ZNF792, PLOD2, RNFT2, COL17A1,
CSKMT, G3BP2, MYH7, CYP2C19, TRAF4, TBX2, JARID2, ARPC5, BLM, LIPE, SUPT20H, CEP120, BICD1, BDH2, GAGE12H, SMO, PPARD, FAM120A, TFDP3, TBX5, DCT, ARID3B, INPP5E, DPF1, NOCT,
TGIF2, ANGPTL4, CDK5RAP2, GPATCH2, TNPO2, FILIP1, RASEF, ANKRD13B, HEATR9, FOXC2, JAK1, SNX25, FAM193A, TM9SF2, COX7A2L, ZFPM2, RAX2, LMF1, ZNF621, CACNA1E, F7, FBXO17, TMEM11, CCDC125, ANKRD31,
ZNF491, FRZB, PPBP, ACP2, TSPYL1, DNAH10, TFAP2D, COMMD5, TEX35, SPR, AK1, TMA7, TTL, DIS3L, PCYOX1, SLC15A3, MCCD1, STAT2, PIP4K2B, PCDH17, PKD2L1, OR2V1, PSAT1, DTD1, DKK4,
MYL4, DLX3, ZNF266, KCNJ16, ZNF225, IL22, TMEM150A, SPATA24, CPLANE2, ARHGEF39, ETV3, SPACDR, TCAF1, KCNQ4, TXN2, TLR4, NSFL1C, GARIN1A, TMEM51, TAF11, ITGA7, TBCEL, PADI3, SEPHS1, SLK,
TCAP, TBC1D22B, CYREN, SHH, MEOX2, PPHLN1, HAPLN4, AASDHPPT, OR2J3, MYF5, THAP10, PIGY, PRR22, MSRB1, UBXN7, CTNNA1, KHDC3L, RAB23, FBXO10, LAMA1, USP6, PCDHAC1, KLRG1, R3HCC1, MTX3,
RASD1, LCORL, CDH2, PLTP, TSPAN5, IGSF23, TAF4, SLC16A13, RAB30, DMD, BHMT, PDE8A, EFHC1, ULBP1, OR4C15, SRGN, DIO3, SNAP29, CD164L2, PAPPA, ACOT6, ALG6, TTLL1, MYO1A, LSM14B,
NEU3, FNIP2, BIVM, FGFR1OP2, ST3GAL6, WDR45, PLEKHG1, NFATC2IP, CAMKMT, OXCT1, FAM204A, CARTPT, TUBA4A, S100A12, COG6, KLK8, LHX3, GAL3ST4, SCAF8, ZBTB46, ARHGEF19, CHRNE, TREM1, C11orf68, PPP2R2C,
HCRT, PCDHB7, ITPKA, CD3G, CSRP2, SETD6, ZNF836, HEY2, WRAP73, ATRN, RIMKLB, HACD1, OR6K3, UGT3A2, C6orf163, PRLHR, LORICRIN, MEIOC, PLVAP, RABL2A, KLK2, SPECC1L, PET117, CEP135, SLC25A18,
GADD45A, TOMM70, RFFL, CLINT1, PDK3, ARTN, MASP1, PTPRU, KRT76, SRMS, IRX5, XKR8, SMIM29, RAB33A, KNG1, GRTP1, SUV39H2, WNK4, OTUD1, USP44, ANGPTL6, ADAT2, RPS6KL1, PRCD, CCDC62,
MAT2B, AK8, SMPD4, ARMCX2, MUSTN1, SCGB1A1, COG7, GADD45B, ABLIM2, ELMO2, IMMP2L, RMI2, PDZD8, ACBD4, ARL15, PSKH2, WNT1, DYDC1, MAPKBP1, SH2D7, MICALL2, PLEKHM2, TRIM47, AZU1, TRIP10,
CAPNS1, MXRA5, MTCH2, H1-10, ACTC1, PLSCR4, CHKB, TPSG1, TREML2, DCX, MASP2, RNASEH2C, ERAS, NLRC5, OR7C1, MAGEA8, TIMM17A, BRWD3, SPACA9, SLC30A10, AADACL2, MYOM3, CDKN2AIP, PHC1, PMCH,
FRY, ARSB, ASPDH, OR13C9, SLC25A28, DNAJB6, PLSCR5, BCAR3, B3GNT9, SLC4A5, S1PR1, RNASEH2A, KRT80, DGAT2L6, POFUT1, TMEM175, RDH11, COG2, VSTM2A, NHS, ITPKB, ANGPTL8, LINGO3, SACS, EGF,
SUPT3H, CSGALNACT2, EPC2, GALK1, ABCF3, SURF1, SSX1, RNF128, ZC3H10, GLOD4, CIAO2A, NUP210, BCKDK, CDK5RAP3, GPR135, ACSM3, CHRM2, POMT2, GPR15LG, GTPBP10, KRT23, CNTN1, EREG, DENND2C, TMEM132A,
AKTIP, DNAH1, OTOP3, MYO18A, LST1, APBA1, ZFP1, SH3BP5, COX15, CDC25A, PER2, CHTF18, METTL24, MUS81, SAAL1, CABP4, WNT8A, NDUFS3, DMAC1, TMEM106C, ALDH6A1, ACTR5, SYT17, PRRG1, GPT2,
PGLYRP1, OR11L1, TTC14, HCN2, DPH6, SPATA31G1, LRRC7, STRN, BCL9, SMTN, TSLP, ZFHX4, MLH1, FAXDC2, OR9Q1, PJVK, ID4, PCARE, OLFML3, NKX2-4, HLA-DMA, DNAJC19, EYA1, RHOF, NRROS,
NRM, SEMG1, PLEKHA4, DCSTAMP, GLS2, FBXO21, CAMK2N1, NRP2, CREG2, SMIM13, FERD3L, NKX2-8, PAQR8, TRPC7, MOK, PPP1CC, DMAC2, ZNF705B, ACADS, PIGO, EPB42, PJA2, ZNF141, GLRX2, MLX,
WFDC6, PRDX4, B4GALT3, NME7, FRMD4B, CEPT1, MAP1S, PIAS4, PLEKHH2, TRIML1, TMOD1, EFHD2, TPTE2, EIF4EBP2, GASK1B, PRKCE, GNG13, MRPL51, ZNF597, NSRP1, PI16, TADA1, LRWD1, MCIDAS, TADA3,
RAB43, HSPA4, SLIRP, MIXL1, CBLN1, GET4, SHLD2, ZBTB7A, CDS2, OR4K1, ANKRD11, CST9L, C6orf52, PHF24, L3MBTL2, CTSW, DACT1, RAB39B, RIC8A, MRM2, UBXN2B, UTF1, TSPAN8, PPM1M, KRTAP6-2,
ADD1, CCL14, NF2, PRPS1L1, PANK1

Set: CME1
Synovial Sarcoma cell line (Cancer Dependency Map)
Link: https://depmap.org/portal/cell_line/ACH-001322
